GO term: medium-chain fatty aldehyde dehydrogenase (NAD+) activity
Species: Canis lupus familiaris
Database: Gene Ontology annotations
Description: Catalysis of the reaction: a medium-chain fatty aldehyde + H2O + NAD+ = a medium chain fatty acid + 2 H+ + NADH.
Identifier: GO:0052814
Synonyms: medium-chain-aldehyde dehydrogenase activity
Parent terms: is a fatty aldehyde dehydrogenase (NAD+) activity
Aspect: molecular function
Evidence codes: IEA electronic annotation

Genes annotated directly (1):
- ALDH3A1 (aldehyde dehydrogenase 3 family member A1): enables, IEA
